interleukin-33 binding
Rattus norvegicus, Gene Ontology annotations

Binding to interleukin-33.

Identifier: GO:0002113
Synonyms: IL-33 binding
Parent terms: is a cytokine binding
Aspect: molecular function
Evidence codes: IBA biological aspect of ancestor; ISO sequence orthology

Genes annotated directly (1):
- Il1rl1 (interleukin 1 receptor-like 1): enables, IBA; ISO
